Organism: Rattus norvegicus
Source: Gene Ontology annotations
Aspect: molecular function
Evidence codes: IBA biological aspect of ancestor; IDA direct assay; IEA electronic annotation; ISO sequence orthology; ISS sequence or structural similarity

Genes annotated directly (8):
- Pikfyve (phosphoinositide kinase, FYVE-type zinc finger containing): enables, IEA; ISO
- Pip4k2a (phosphatidylinositol-5-phosphate 4-kinase type 2 alpha): enables, ISS; IEA; ISO
- Pip4k2b (phosphatidylinositol-5-phosphate 4-kinase type 2 beta): enables, ISS; ISO
- Pip4k2c (phosphatidylinositol-5-phosphate 4-kinase type 2 gamma): enables, IDA PMID:9685379; ISO
- Pip5k1a: enables, IEA; ISS; IBA; ISO
- Pip5k1b: enables, IEA; ISS; IBA; ISO
- Pip5k1c: enables, IEA; ISS; IBA; ISO
- Pip5kl1 (phosphatidylinositol-4-phosphate 5-kinase-like 1): enables, IBA; ISO

GO term: 1-phosphatidylinositol-4-phosphate 5-kinase activity
Catalysis of the reaction: a 1-phosphatidyl-1D-myo-inositol 4-phosphate + ATP = a 1-phosphatidyl-1D-myo-inositol 4,5-bisphosphate + ADP + H+.
Identifier: GO:0016308
Synonyms: PIP5K
Parent terms: is a phosphatidylinositol kinase activity
